Set: PMC9886283-Table1.XLSX-target Module Up symbol-Unnamed 249
Species: Homo sapiens
Database: Enrichr library Rummagene signatures
Study: PMC9886283
Set type: gene sets mined from supplementary tables of open-access papers
Resource: https://rummagene.com/

Labelled up (1981):
EBP KDM5C ST8SIA3 CYP39A1 PDE9A POLD1 UBQLN2 MACROH2A2 PDK3 RTRAF PMAIP1 AKR7A2 PSG8 DUSP8 IKBKE HHAT CCNG2 PRKAB2 DR1 DNAJC15 HNRNPA2B1 DHX58 PRPF3 OR10H4 MAPKBP1
ADGRG2 ADGRE5 ZFR2 NPEPPS EIF4EBP1 ACOX1 ATG2A TSPAN7 COLGALT1 TPD52L1 CRTAP SRR PSMD10 ZNF235 ARHGEF4 AKAP8 GRIK4 TMEM242 POP1 BNIP3 ICAM5 RPS9 RRP9 FAS RAD1
STAP2 MX2 TBP KCTD20 DNASE1 PRIM1 TIPARP ISG20 USP21 PCNT E2F2 SGF29 AGR2 NDUFS1 PLS1 SLC22A3 RAMP2 TRIM23 LGI1 PRSS23 PSG3 ATP2C1 S1PR5 NEK1 WDR47
MAL SEC63 CHST7 ORMDL2 RPP38 BIN1 PSMB1 KREMEN2 RNASEH2A NCBP3 UTP25 SPDEF DDX10 GPRIN2 CEP162 IL1R1 ADO IKBKB KIF17 NCAPH IGF2R GHR UMPS BNIP3L HSD17B6
INTS11 FAU TMEM259 ATG13 RGS2 FBXO7 CTSH TICAM1 OGFOD1 GPR162 HINFP MICALL1 PIGP UGGT2 APOL1 RPL36A SERPINB6 ELF4 THBS1 STMN1 SULT1A3 FGFR3 KDM4C GSR NFKBIE
CCND3 NPTN PGAM1 ADI1 CHAD RANBP10 IST1 CTLA4 GABRP NLGN3 TRAPPC10 CRK ZMYM2 UROD PTPN21 MARCKSL1 LYN RBFOX1 ARHGAP24 PPP2R5B STX12 KATNIP SLC6A9 RGS3 MAP4K5
ZXDC SLC25A20 RFPL3 HIPK2 CD151 TMEM183A ANXA7 FDFT1 MELK DBF4 RXYLT1 IFI27 ENTPD7 HSD17B10 SPEG PCNX2 EDC3 CHPF PSMC4 NFATC4 MYCBP PSG4 SUPT6H DNAJA2 LAMC1
SDC3 SGCA CEMIP2 HSBP1 CIAO3 USP1 CSNK1E SULT1A1 GALNT7 PRR14 CUEDC2 SOX2 EVL NOLC1 IFI35 LY6H RRM1 DFFA ZNF277 R3HCC1L HPR TSPAN4 ZC3H7B PLS3 MED24
SORD LYRM1 SPAG4 MBOAT7 POMT1 PPIE KIN DNASE2 PPP1R7 CNKSR1 ANKRD27 PRDX4 WNT5B POLD3 KIT AP4S1 WSB2 UQCRQ ZKSCAN8 CACNA2D2 LRP1 NCOR2 CHKB SRP54 ADNP2
PTGS1 CTSC GPRASP1 KLHL9 AP2B1 TRAF3IP2 RNF6 TULP3 EIF2S1 GNPDA1 SCNM1 MYO10 MAPK11 BAALC STXBP1 ZFAND1 GNS SNRPE PRKCH KHDRBS1 MICA AGPAT4 CALM3 TIMM23B LAMA4
LDB3 SSBP2 TRIP11 RAB6C COPB2 RAB15 CLN8 DLGAP4 GPN3 EGFR SNRPD1 EFEMP2 TGFBR2 DDB2 SF3B1 NDST3 SLC3A2 ANXA6 CREB3L2 SMARCD2 TUBG1 CENPE MRPL17 STEAP1 PRPF31
RBKS SUB1 FUBP1 RMC1 JCHAIN ENPEP UBR2 SLC4A1AP ZNF148 CUX1 ULK1 RIGI FZD4 USP6NL SYF2 IL1B SETX KIF2C CACNB4 WASHC3 PARP1 HPD CDC25A GSTZ1 RHBDD3
ZNF3 AQP7B DCP2 IRAK4 POLR2K USP16 RXRG COPS5 CDCP1 EIF3J SLC48A1 MAP3K9 PLCB3 PARP16 ARHGDIB COX15 IKZF5 STAU2 MYT1L AP4M1 ZC3H12A ASB8 ABHD6 PLD2 SUPT4H1
MEGF8 E2F4 PSMD2 FRS2 TAP1 RGS20 XRCC5 HNRNPA1L2 KIF5C FXR2 ACTA2 RBM41 SLC7A11 PSMD13 HERC2 MOK PPBP LINS1 MGST2 SLC35A3 TBC1D31 SEMA3G PTTG1 RIOK3 PIK3CA
LPL NAMPT YEATS2 SEZ6L SNURF CCL2 BTG2 TACC3 PLCE1 CEBPZ KCNIP2 SNAPC1 HERC6 MAMLD1 OSBPL2 CCT8 S100A11 FZD6 IQSEC2 CISD1 CXCL2 HNRNPA1L3 DYNLT3 PLCG2 IFRD1
RELB BDH2 MSANTD3-TMEFF1 CEACAM1 ANKMY1 SPTLC2 CPLANE1 IL4R SMG1 ALKBH1 APOBEC2 MDH1 KRT6C MTOR EPRS1 LONP1 SACM1L SRSF3 SLC37A4 WDR46 EEF1B2 MEF2C ZNF561 HS3ST1 IL27RA
PSMD9 SOCS2 GNA13 GAB1 GAD2 PPARD ADTRP PCNA VAT1 TSKS SACS ERO1A LSM6 CCNA2 CALCOCO2 CDK2 DHDDS BEND5 ATF3 FOLR2 ITPKB PSAT1 ST6GALNAC2 WDR45B HYOU1
MXRA8 CDK6 RNMT CLSTN2 HDHD3 DGKI TRIM46 CARTPT SERBP1 RXRA MYRF CDCA4 ANKRA2 TMEM176A UPP1 REEP5 MBTPS1 ISYNA1 ST3GAL5 STAB1 SLC25A38 TBL1XR1 MTSS2 MTHFD2 AFF1
ZFPL1 RACGAP1 XPA ZNF248 H1-2 EFNB1 TDP2 GCLC ZER1 NPM1 HPCAL1 ANGEL1 NAA50 ZFP36 SELL RRP8 RAB4A SPP1 GLIPR1 RBBP6 MZF1 DENR MIER2 CDC23 LTF
THAP3 APOE SMAD9 YAP1 RALA ZBTB38 MYO6 HP TK1 ANKRD12 AP2M1 SIGLEC14 SPINT1 FICD ETFB CCNF MAN2C1 AURKB PIP4K2B PCDH7 NR1H2 CDH2 SERPINA1 H6PD SCRN3
FHL2 ITSN2 CAMK1D CAB39 CDK5 SAP18 CHPF2 SNRPC PTGES MYLK LRRC17 CGRRF1 CXCL3 TMEM109 IRAK1 BYSL METAP1 PNOC ADGRL4 TRAK2 AK1 HERC3 SCN8A COL5A3 AKR1C3
TM7SF2 ZKSCAN1 NPY ZCCHC24 MMP9 RAD51D TXLNA OPTN CACYBP RRP1B PDK2 HAUS4 SLC1A4 GRM3 SLCO3A1 SH3GL3 PSMB3 ROGDI SORBS2 NFKBIA MLYCD SCAPER RALY PPP1R10 RIPK1
NAA35 KCTD7 TPTEP2-CSNK1E ATP5PB SYNGR3 RFXANK STOML1 NHERF2 MORC3 RBM6 PDGFA TOR3A SQOR SPN TNFAIP3 SNAP25 LSM2 CROT NIT2 VAC14 RWDD1 MX1 DPEP2 PPP6R3 SUV39H1
TMEM183BP DELE1 SEC61A2 UBE2Q1 HDAC6 LIG1 UBE3B GPD1L FBXL7 CNOT2 SULT1A2 SPDL1 BET1L DTX4 MAPK1 LYPLA1 DENND5A IGFBP7 DDX42 CYB5R2 BTBD1 COL9A2 CDV3 ARMCX4 UBE2K
DMAC2L RPL34 SLC44A1 DDAH2 TLCD3A ICMT DUSP4 PGAM4 ARL4C ENDOG CASP2 DNAJB9 CYP2D6 PRLR BCL7B TMED2 KCND1 EPOR TRABD TOP2B TRIM52 WIZ OAS3 LY6G6C GCC2
CCDC92 FFAR3 SNED1 TERF1 FOXJ1 DNAI4 ABCC10 ATP6V0E2 BLNK FAM50A WDR13 BEX4 GOLT1B DDR1 BAMBI GNL3 GPR143 RFPL4A PSMF1 B4GALT3 SHMT1 VPS9D1 GPI MAST2 NCAPG2
KHDC4 POMP LOXL1 CKAP5 B9D1 PRSS21 BLTP2 AMT DDX24 LPGAT1 JMJD6 ENTREP2 UQCRB CDK14 STOM PI4K2A TEAD3 MS4A2 ADAT1 EML3 CLPX GCK NFIL3 HOXD10 RASGRP2
TAOK2 NDUFB3 CAPN1 AKAP1 ZNF729 ETNK1 RPS15A ZMIZ1 DPH5 APBB2 RAB21 ACSM5 PANK3 LPAR6 PAFAH1B3 KLHL21 USP46 TASL ROM1 CADM3 TIMP2 USP27X THAP4 SIGLEC5 CDC42EP4
RPA2 PRDM13 PTPN11 NDUFA10 PRKAG2 HSPD1 TF KLHDC2 PNISR ITGA2 ABCG2 PGPEP1 PPA2 NCF2 MINDY1 C2CD2L INPP1 YLPM1 RCBTB2 USP7 PAXBP1 REM1 SNAI2 HS2ST1 CCR4
SSX2 RABIF SCD EEIG1 DEK POF1B AMBRA1 TRAPPC9 GNL3L PHGDH CTRL SH3BP5 CXCL9 RAB20 ZNF318 DDX39A FAM124B RPL36AL NSF FASTKD2 SEC13 THBS2 ERLIN1 DENND4A KDELR3
CACNA1I SNX13 PSG6 SLC25A1 TYRO3 MAP3K11 STAT2 H2AC18 KIF18A TAL1 KLF11 MAML1 IDS NUDT9 CDK5R1 NMB RAPGEF3 PCCA AKR7A3 GTF2E2 DHRS7B SULT1A4 SAP130 SLC27A3 ELMO2
ATAD2 AKAP6 CYP7A1 GOLGA4 KPNA4 MAP1LC3B PRR3 FKBP3 TTBK2 ACVRL1 NTHL1 HDAC1 CST6 TERF2IP NRG2 ATPAF2 SNX16 VRK1 ACAA1 CNNM2 RIF1 RYR3 LAMC3 SFT2D2 PTK2B
KDM5B KIAA0753 PFKFB4 CCT6B PPP1R8 SACK1E DMTF1 CES1 POP5 FUT9 PRUNE1 SQSTM1 CORIN MAP1LC3B2 NUP42 GSTM2 METTL18 TNFRSF21 GATD3 IFI27L1 COL1A1 ADRB2 GABARAPL2 WDR41 JAM2
TIPIN GLT8D2 ZDHHC11B FUCA1 WDR7 HNRNPF IRF9 HMOX1 B4GAT1 CCDC134 IL10RB REEP2 TJP1 ST3GAL1 PXMP2 XRCC4 MT3 ZFTRAF1 TTC19 EFCAB11 YTHDC1 PLEKHJ1 SLC10A3 POMGNT1 MKNK2
SMARCA4 TFCP2 NOS3 CUL9 PSG1 TRIAP1 KDM3A CAT FAM216A SERTAD3 ZDHHC11 GABRA1 PLAUR RER1 ROBO4 MNAT1 EGLN3 CHD7 PTTG3P HS6ST1 CNNM1 CD47 MYCL MAP7D1 WDTC1
KCTD3 GNAO1 CYTH2 ZFPM2 RELA MLLT11 MALT1 P4HTM EZH2 BIN3 TTC22 MMP1 PAK1 SNRPG TP73 GADD45B MSL1 PRKX DYNC1LI1 HOXA5 KCNK1 CDK19 AKR7L DLD KRT32
SSX7 BUB3 BCL11A RLN2 FMO4 INPP5E SSX4B PCBP4 PTPN12 RIC8A PGAP1 FEN1 DAPK2 MRPL39 ZNF451 RPP30 LGMN TET3 ACAN PLEKHG6 NET1 TIMELESS HIC1 DDR2 LSS
SGCB NPR3 NMT1 UBE2E1 PIAS4 OTUB1 TRAF1 SSX1 IL36R PARP6 NUFIP1 GNG4 PHKG2 HOXC6 ARHGAP32 DGKG TNXB COQ10B APOL2 PREPL ZDHHC4 IZUMO4 NUP58 YBX1 ZNF394
POP7 SCCPDH HK1 ANP32E INSIG2 HOOK2 SLC15A3 ARFIP2 RADX AQP7 RUVBL1 SH3GLB1 THOC1 CREB3 ZNF711 USP11 SCP2 BHLHE40 SRPK1 NME4 TRAM1 BRINP2 SPAG5 CD55 PPM1D
HMGCS1 HDGF LPCAT4 PMPCB PLSCR1 TBC1D2B AAK1 YAF2 GTPBP4 NASP ATIC TPM1 GSS SNX1 RPE GFUS GYS1 NEO1 SMARCE1 RAB31 TBX19 PHF1 GNAQ TTLL1 AP3S1
EXOSC8 FIS1 KDM5A ALG5 RAB6D CDA TNXA NSA2 LRP2BP HNRNPA1 CPVL WDR45 MTF2 FOXO3 PTAFR LUC7L2 NECTIN1 PTP4A1 WFS1 VAV2 ZNF266 IFI27L2 GGCX AP4E1 PTGS2
RPP40 TECR ADGRE2 PACSIN3 SKIC8 SATB1 NHLH1 ZNF107 E4F1 KCNA1 CD59 ANAPC1 MAGEL2 PTPN7 SS18L2 TSPYL4 MPZL1 GYG1 CAND1 IFT81 OSGIN1 TERT SCN7A SCRN1 OAS2
ABCE1 REEP4 FCRL2 VAPB ABHD4 PRPSAP2 RPSA AP2S1 DSG2 SMG5 PTPN1 SNX27 PEBP1 FGFR2 TOLLIP MSRA NAT9 AOC2 POP4 DYRK1B DCTN5 ARL14 TLE1 MMUT CLCN2
INTS3 RASL11B HMGCR TIMM22 BCKDK PCMT1 CCND1 MTMR2 ABTB2 WWP1 GLRX KDELR2 NFKB2 DUSP3 MYL12B ARC TUBGCP5 PTPN14 TSNAXIP1 JAG2 LZTFL1 SETD6 SEC24C PRKY PNKP
CFLAR UBA52 NFKBIB SMAD3 CHD5 HNRNPCL4 KCNJ6 HBP1 MGAT3 RBM14 RUNX1T1 TRIP6 IGSF1 SYNE2 CEACAM7 SSX5 GTF2H5 KIF23 WDR1 HNRNPCL1 DNAJC10 SERPINH1 PAK5 GPC1 ORAI3
MYCBP2 HPS1 HDDC2 TOM1 CCNB2 STARD13 ATP11B CD320 METTL8 DYRK3 STT3A TMEFF1 DENND2D CLIP3 BMP4 TRAPPC6A DNM1 GABPB1 PPIA TRIM31 GPR183 CCNT1 CHN1 SLC35B1 DPF1
MTCL2 INSIG1 TMEM50A INPP5A ASNS IFT122 CEACAM5 CTDSP1 BCAP29 ACAD8 TOB2 ZNF91 AHCYL2 SAMM50 MRPS16 EXT1 IKZF1 NXF1 MKNK1 TARS2 RAB6A RERE ABCD1 LMOD1 NUP62
PLA2G7 XPO7 PFAS POLR1C ZNF804A EIF2S2 GDPD5 HMGA2 SFXN1 SDS TRHDE CRELD2 MED1 NPC1 KCTD12 POLD2 TBR1 MYB RPA3 CCNA1 CA5B CDC34 TMED5 NSG2 GFPT1
POLA1 VPS28 PKN2 PDCD6 ATP8B2 THRAP3 GNAI1 MAPRE2 PHKB PKD2 BMPR1A MPPED2 MRPL46 CBR3 SPAG7 SESN1 EYA1 AP1G1 ANXA5 TRIM13 USO1 FHIP2B VAMP8 NARS2 FKBP14
PEX1 LCN2 ERG28 MAN2B1 TMX1 PEX13 TMEM132A PKD1 TATDN2 FOLR3 PRKCQ HEATR6 PPP5C CCDC177 DRAP1 TCERG1 MAP2K5 SMARCB1 SP100 LAX1 ABCF1 CAD UBR7 TENM3 QTRT2
ENO1 PENK SSX3 EGF FOXC2 PTTG2 HNRNPCL2 DCHS1 USP10 GINS2 CCDC15 PSMC2 RPSA2 TSC2 ATAD3B LIPA NOVA2 GINS1 FANCE ATG4A CNOT7 XBP1 ICOSLG TPO ZNF562
CFAP410 AGFG2 GRK5 SIRT4 CDC42EP1 SNRPF LCMT2 ZNF208 ID2 MYBL2 APPBP2 RIT2 TMEM40 APRT H2BC5 RAD51 AQP7P3 NCOA3 HEXA PPP2R3C SOX13 NFYB RASA1 PSG7 TBX6
MPDU1 SNX6 PYGL ZWILCH ABHD11 EHMT1 MANBA ZC3H13 DDRGK1 SFPQ BET1 SKIC2 NEU3 SOS1 CHP1 FAM110B NXPH3 CIT MICB CYB5R1 RUNX2 SNRPGP15 NUCKS1 DAG1 STEAP1B
CALCOCO1 ING2 CERK SULT1B1 PLEK2 ABCC5 TRIM45 SSB FEZ2 AAMDC PGK1 FRZB SMC4 SH3BGRL ZNF112 PPP1R13L PDHX PIK3R3 TRMT61A ARPP19 KCNAB3 DUS4L PLA2G15 NTRK2 RPL39L
RPS16 GLOD4 FAM20B ALAS1 RNH1 CLCN6 ALDH3B2 KLKB1 ADAM30 PRMT5 UBE3C SSX2B PARD6A CDK7 NOP16 TTC13 CEBPD SSBP3 LSM4 ZNHIT6 MAPK7 COQ8A SUGP1 NDUFAB1 CCDC86
DNAJB2 PTPRT GCKR WASF3 CDC73 KRT6A DLGAP5 ATP1B3 TFAP2C ASF1B TP53BP1 SSX9P TNFAIP2 TUBA8 AATF LRRC32 RPGR DNAAF2 TAF11 SLC2A6 ATP1A3 CCT4 CTSF ATG101 PLAT
PHYHIP KCNK10 CHEK2 PYCR1 NRDC HOMER3 COBL RAMP3 KLF9 DYNC2H1 PLA2G12A KCNC4 HSPB8 ASPN SNCG PIGO EEF1AKMT3 MYL12A EML1 FBXO11 DPP4 IARS2 MCM10 RFPL2 MYO16
OSGIN2 CTSS ITM2B RORA B3GALT2 NNT DOP1A FAIM SPACDR DCAF11 TCTA PRKD2 ALOXE3 MRPS7 LRRK1 CEP68 GRK3 PPP4R2 C2CD3 ISLR KIFC1 MRPS31 ATP6V1C1 PAK4 ERBB4
CDR2L RAD52 SLC8A2 NAA16 GAA TTC3 CARD9 CNGA1 ERBB3 SIVA1 ZNF99 HIGD1B UFM1 EIF4G1 STIMATE VPS4A ACTR5 POLE2 TSPAN8 ARPC1B CIRBP PXN CDYL BCLAF1 C5
OGFOD2 FAM8A1 SETD3 TSC22D2 RPA1 CTNNAL1 NFKBIL1 AGL AKR1C4 PLAU AK2 TBXA2R CAPG AMPD2 NIPSNAP1 H2BC13 MAPK1IP1L TBC1D30 ELOVL6 MVP PSMB4 COMMD4 ERGIC2 TFDP2 GBP1
SRP72 SPATA2L AUTS2 CBFA2T3 MGAT4B SH2D2A HLA-DRA CD40 SHC1 APC2 GBP2 GNB5 PROX1 FOXJ3 MKLN1 TMEM168 IRAK3 MEF2A TSR1 ZNF212 RLF CTSA COA7 SEC23IP ZBTB22
PRRC1 TMPO KYNU MMS19 IRX4 RFPL1 SLC11A2 PDS5A C1RL GFOD1 ECH1 CRHR1 ANKFY1 CEACAM6 USP22 H2AC19 PYGB SAP30 TLN2 P4HA1 PPARG EDEM1 MON2 PCNP ADAM17
YIPF4 TPX2 GBP3 RUSC1 NAPG SUMO3 PPP1R15A METTL3 NUP54 TSPAN6 NFATC2IP RAB13 WBP4 AXIN1 TSC22D3 ZNF839 NR2C2 FZD7 ACSM3 MACF1 SHARPIN QRICH1 PECR PIP5K1A GUF1
TRO SDHB WDR12 NSUN3 MCCC2 SIK3 INPP4A PDLIM3 CSTA DNAJB1 NFS1 DDIT3 PRR15L NRCAM INPP5D GTF3C2 PLOD3 TMCC2 NAA15 RNF208 DOCK1 ICAM1 VILL BACE2 UBE2S
ECHS1 MLEC RMND5A TIMM23 CASC3 MTM1 MAPK8IP2 CES1P1 TNFRSF4 CIB1 TMEM135 HDAC2 SLC25A46 MYCLP1 PTPRH KIF3A VGLL4 PPP2CB NDC1 TRANK1 PKN1 ARID5B GNA15 TMEM161A CBFB
RAD51AP1 SHLD2 BLMH PIK3C3 PMEPA1 JADE2 HNRNPC TMEM97 ACOT9 TUFT1 MAEA INPP4B CEBPA DAXX EXOSC7 H2AX PKP2 ARPC5 ATRN PSMA3 RAB11B TNC PIK3C2B DCLRE1C MCOLN1
CDC25B CADM1 DDIT4 EMC8 DNAJC11 RSAD2 FRY CTNNBIP1 BIRC5 KCNH6 PA2G4 OSER1 ABCF3 COL7A1 CNNM4 PIGB EGLN1 TRIM33 COX7A1 FLT1 ACLY TOP3A SPATA6 CDK3 GRM5
RLN1 SDR39U1 IFT38 NUP88 UTP14C POU6F1 MAP3K13 CXCR4 KDM6B CTSW IL7 LRPAP1 ITGAE HEXB PPP1R13B AASDHPPT SHISAL1 TUT4 CXCL1 EMSY ERGIC3 PAFAH1B1 TMEM63A CXCL12 SOX21
ZNF365 CEP83 FADS1 ATP6V0B SCAF11 SNAPC4 ADAM10 PGM1 PLEC CAB39L AKR1C2 PLA2G3 EGR1 NQO1 RGN KCNJ4 PEX11A LHPP FPGT ECD PPARA GUSB CHPT1 STAMBP HES1
BRWD1 NRAS RIN3 CDKN1A IMP3 SYT5 FABP7 MVK SLC31A2 ZNF688 PFKP HMBS LY96 TUBB TBX2 ME2 DCX CSTB WIF1 EFNA5 CAP2 SMNDC1 STK10 DNMT1 UTP14A
MRPS11 GLRX5 ARPC5L EBNA1BP2 PWP2 RAMP1 MBD1 AKR1C1 RFNG RPEL1 NHLH2 IL1RAPL1 MDC1 C2CD2 RAB27A SQLE PSMA1 SETD5 DGCR2 RGS11 APOL6 OSR2 RORC AP3D1 SLC38A7
WASHC4 ALDOC SPATA7 GADD45A FLT3 ACBD4 SYK TREM1 UCHL5 NDUFAF4 CYP2J2 TLR5 RHOT1 KEAP1 RAE1 PARL REX1BD GPATCH8 CYTH1 NME3 GRIN1 AMDHD2 SMIM7 AMD1 CD19
LSM3 ERI2 RNF11 LRP10 TBCC OSTM1 RAD21 NFATC3 ELAVL3 RPS6KB1 HEY1 GPNMB TNRC6B SLC49A3 TRIM66 RRS1 P4HA2 SNU13 RIMS3 USP2 IMPDH2 BUB1B ARL6IP4 SNX11 SGTA
CNR2 IL13RA1 HOMER2 RBM14-RBM4 CASP7 PCNX1 ACOT7 HRH3 SND1 CPNE3 ZFYVE26 GABPA CNOT6 CHERP NKIRAS2 XAF1 SSX6P TCTN1 RFPL4AL1 OR10H3 TXN2 DPF2 BEST1 CNPY3 FRYL
STX4 DKC1 DCPS GPR42 GLI2 GRB10 ANO1 FRAT1 CST3 NPM3 HSPA1L ANKRD10 HSPA1A GRP SRC FRMD4A ANGPTL2 SCARB1 VIPAS39 KRT6B TWSG1 GLYR1 GDI1 KLK10 GARRE1
PDE1A AFG3L2 ABHD3 CCP110 LRP12 GATA3 TST KIDINS220 RSU1 MRPS33 STYK1 EXOSC9 LASP1 EAPP GPER1 POFUT2 TTC33 AARS1 RBM15B PLA2G4A RAP1GAP AKAP7 RUFY1 CTPS1 LAMA3
MRPL24 LBR HIF3A DHX15 IDO1 NBR1 PHC1 MPV17 DAAM2 POLR3G CPSF4 LGR4 GET1 KCTD5 DUSP7 ATP1B2 RANGAP1 GPR176 SLC38A10 CALU KHDRBS2 ATAD3C SNRPN MRPL9 TMED10
ARHGAP19 SV2B LINC02210-CRHR1 OMD XPOT HES2 RAP1A PPIC PDIA5 SSX8P RAB11FIP2 RPL27 TM6SF1 PHLDA3 FOXO4 SSX4 MPPED1 PRSS8 SIDT2 GDAP2 NMD3 FSD1 UBE2A UBE2M IDE
GJC1 KLHL7 CDK1 SEC24D ALDH1B1 CRIP1 PSG9 ATAD3A BAIAP3 PAFAH2 ARL6IP5 TESK1 CD27 CSF1 CDH13 PRPS2 CBR1 ARSA MRPS35 PDE6D ERBB2 RNASEH1 DHX34 SYNGR1 CYP2D7
CASP3 SLC15A1 DECR1 GRPEL1 FAT1 DFFB
